# decreased T-G mismatch DNA binding

Organism: Schizosaccharomyces pombe
Source: PomBase single-locus phenotype annotations

A molecular function phenotype in which occurrence of binding to double-stranded DNA containing a G/T mispair by a gene product is decreased, when a gene or the bound DNA sequence is mutated. The affected gene product may be encoded by the mutated gene, or by a different gene.

Genes whose perturbation gives this phenotype (1):
- msh2 (DNA mismatch repair protein): msh2::his3 (disruption, Other) PMID:9858548; swi8-137 (partial_amino_acid_deletion, Not assayed or wild type, Other) PMID:9858548

Identifier: FYPO:0006622
Synonyms: decreased G/T mispair binding; decreased guanine/thymine mispair binding; decreased T/G mispair binding; decreased thymine/guanine mispair binding; reduced T-G mismatch DNA binding
Parent terms: is a decreased DNA binding
